oxidized pyrimidine nucleobase lesion DNA N-glycosylase activity
Sus scrofa, Gene Ontology annotations

Catalysis of the removal oxidized pyrimidine bases by cleaving the N-C1' glycosidic bond between the oxidized pyrimidine and the deoxyribose sugar. The reaction involves formation of a covalent enzyme-pyrimidine base intermediate. Release of the enzyme and free base by a beta-elimination or a beta, gamma-elimination mechanism results in the cleavage of the DNA backbone 3' of the apyrimidinic (AP) site.

Identifier: GO:0000703
Synonyms: oxidized pyrimidine base lesion DNA N-glycosylase activity
Parent terms: is a oxidized base lesion DNA N-glycosylase activity
Aspect: molecular function
Evidence codes: IBA biological aspect of ancestor; IEA electronic annotation

Genes annotated directly (1):
- NTHL1 (nth like DNA glycosylase 1): enables, IBA; IEA
